Organism: Mus musculus
Source: miEAA, GO Annotations indirect mature

microRNAs (42):
- mmu-miR-5135
- mmu-miR-466n-3p
- mmu-miR-1897-5p
- mmu-miR-144-3p
- mmu-miR-216b-5p
- mmu-miR-466d-3p
- mmu-miR-30a-5p
- mmu-miR-181a-5p
- mmu-miR-466l-3p
- mmu-miR-7b-5p
- mmu-miR-669m-3p
- mmu-miR-301b-3p
- mmu-miR-30e-5p
- mmu-miR-669f-3p
- mmu-miR-3089-5p
- mmu-miR-466a-3p
- mmu-miR-33-5p
- mmu-miR-541-5p
- mmu-miR-33-3p
- mmu-miR-543-3p
- mmu-miR-17-5p
- mmu-miR-1195
- mmu-miR-340-5p
- mmu-miR-9-5p
- mmu-miR-466e-3p
- mmu-miR-19a-3p
- mmu-miR-323-3p
- mmu-miR-411-5p
- mmu-miR-26a-5p
- mmu-miR-425-5p
- mmu-miR-345-3p
- mmu-miR-325-3p
- mmu-miR-297a-5p
- mmu-miR-19b-3p
- mmu-miR-297b-3p
- mmu-miR-223-3p
- mmu-miR-15a-5p
- mmu-miR-190a-5p
- mmu-miR-1199-5p
- mmu-miR-1896
- mmu-miR-758-3p
- mmu-miR-467g

microRNA set: phospholipid translocation (GO:0045332)
